Gene set: endodermal cell fate specification (GO:0001714)
Species: Caenorhabditis elegans
Database: WormEnrichr library GO Biological Process AutoRIF Predicted zscore
Set type: genes predicted for the term from their co-expression with genes already linked to it

Genes (200):
ama-1, ani-1, apc-17, apr-1, arid-1, atg-9, attf-3, atx-2, B0511.12, bath-40, bltp-2, bris-1, C01F1.6, C10G11.6, C50F2.2, cam-1, cand-1, cbd-1, cbp-1, cdh-4, cdk-12, ced-3, cept-2, chc-1, cip-2A,
citk-2, cmtr-1, cnk-1, cogc-1, crml-1, D1044.6, daf-2, dagl-2, depd-5, dgk-4, dhhc-8, dock-11, dpy-28, emb-5, F13B12.6, F33E11.3, F41H10.3, F53F8.5, F56C9.10, fcho-1, fnip-2, fzr-1, gck-4, gei-17, gei-8,
gld-4, glp-1, gpa-16, gsox-1, H05C05.1, hcp-1, hecd-1, hex-3, him-1, hmp-2, hpo-11, hrde-1, hrpu-1, icp-1, inpp-4B, ints-1, isw-1, kin-4, larp-1, larp-5, lat-1, lem-2, lem-3, let-711, let-765,
lex-1, lin-13, lin-36, lin-38, lin-7, luc-7L3, M03C11.3, M04F3.5, M106.2, maco-1, magu-1, math-33, mcd-1, mcm-2, mel-28, mep-1, mex-1, mig-38, mrck-1, mrp-4, mtm-10, mtm-3, nhl-2, nmy-2, npp-10,
npp-12, npp-14, npp-21, npp-3, npp-6, npp-7, npp-8, npp-9, nprt-1, par-3, par-4, phf-10, pipp-4P, pis-1, plx-1, pod-1, pole-1, ppm-1.D, pqn-15, pqn-20, pqn-59, pqn-65, pqn-87, prp-8, psme-4,
ptc-1, R10E4.11, rbc-2, rbm-26, reps-1, rga-4, rig-4, sam-10, sas-1, sax-2, scc-2, sdc-3, set-16, sfa-1, slmp-1, smc-3, smc-4, snf-6, snrp-200, soap-1, spin-4, spt-5, sqv-5, src-1, srgp-1,
ssl-1, sumv-1, sur-2, T19B4.5, T24B8.7, taf-6.2, tbc-9, ten-1, tftc-1, tlk-1, tmem-131, top-2, tra-2, trcs-2, trpp-9, trr-1, tsct-2, tsg-101, ttc-17, uba-2, ubq-1, ubr-5, ubxn-3, ulp-2, unc-34,
unc-40, unc-71, vab-1, vps-11, vps-15, vps-50, W04A8.6, wnk-1, wve-1, xpo-1, Y41D4B.4, Y48G1C.8, Y50D7A.8, Y51F10.3, Y56A3A.16, Y67H2A.10, Y71F9B.6, Y71G12B.13, Y75B8A.13, Y77E11A.7, Y79H2A.3, zfr-1, ZK688.5, ztf-20, zyg-9
